# ventral midline determination

Organism: Canis lupus familiaris
Source: Gene Ontology annotations
Aspect: biological process
Evidence codes: IEA electronic annotation

The regionalization process in which the area where the ventral midline will form is specified.

Genes annotated directly (1):
- SMO (smoothened, frizzled class receptor): involved in, IEA

Identifier: GO:0007371
Parent terms: is a regionalization; part of ventral midline development
